Aichi virus 1 2C
Homo sapiens, Enrichr library Virus-Host PPI P-HIPSTer 2020

Set type: human proteins that interact, or are predicted to interact, with a virus or viral protein
Resource: http://phipster.org/

Genes (25):
ATAD1 YWHAH YWHAB ATM BCS1L PSMC1 STAT1 ATAD2 PSMC4 KATNAL1 YWHAG YWHAQ TK1 SFN GRB2 ESR1 TAP2 YWHAE SRC STAT3 ACBD3 VCP BRCA1 YWHAZ AFG2B
